GO term: endothelial cell chemotaxis
Species: Bos taurus
Database: Gene Ontology annotations
Description: The directed movement of an endothelial cell guided by a specific chemical concentration gradient. Movement may be towards a higher concentration (positive chemotaxis) or towards a lower concentration (negative chemotaxis).
Identifier: GO:0035767
Parent terms: is a endothelial cell migration; is a cell chemotaxis
Aspect: biological process
Evidence codes: IEA electronic annotation; ISS sequence or structural similarity

Genes annotated directly (3):
- CORO1B (coronin 1B): involved in, IEA
- NRP1 (neuropilin 1): involved in, IEA
- RAB13 (RAB13, member RAS oncogene family): involved in, IEA; ISS
